# response to ionizing radiation

Organism: Xenopus laevis
Source: Gene Ontology annotations
Aspect: biological process
Evidence codes: IEA electronic annotation; ISS sequence or structural similarity

Any process that results in a change in state or activity of a cell or an organism (in terms of movement, secretion, enzyme production, gene expression, etc.) as a result of a ionizing radiation stimulus. Ionizing radiation is radiation with sufficient energy to remove electrons from atoms and may arise from spontaneous decay of unstable isotopes, resulting in alpha and beta particles and gamma rays. Ionizing radiation also includes X-rays.

Genes annotated directly (3):
- rnf168.S (ring finger protein 168, E3 ubiquitin protein ligase S homeolog): acts upstream of or within, IEA
- ticrr.L (TOPBP1-interacting checkpoint and replication regulator L homeolog): acts upstream of or within, IEA
- ticrr.S (TOPBP1-interacting checkpoint and replication regulator S homeolog): acts upstream of or within, IEA

Genes annotated directly: acts upstream of or within, ISS; IEA (5):
rnf8.L, atm.L, rnf8.S, rnf168.L, babam2.L

Genes annotated directly: acts upstream of or within, ISS (7):
abraxas1.S, nabp2.S, babam1.L, brcc3.L, inip.S, nabp2.L, stk11.L

Further genes annotated to more specific terms (2):
- rhno1.S (RAD9-HUS1-RAD1 interacting nuclear orphan 1 S homeolog)
- xrcc4.L (X-ray repair complementing defective repair in Chinese hamster cells 4 L homeolog)

Identifier: GO:0010212
Synonyms: response to ionising radiation; response to ionizing radiation stimulus
Parent terms: is a response to radiation
Child terms with annotated genes: response to X-ray (1); cellular response to ionizing radiation (1)
